Organism: Canis lupus familiaris
Source: Gene Ontology annotations
Aspect: biological process
Evidence codes: IEA electronic annotation

Genes annotated directly (1):
- BMP4 (bone morphogenetic protein 4): involved in, IEA

GO term: positive regulation of branching involved in lung morphogenesis
Any process that increases the rate, frequency, or extent of the process in which a highly ordered sequence of patterning events generates the branched structures of the lung, consisting of reiterated combinations of bud outgrowth, elongation, and dichotomous subdivision of terminal units.
Identifier: GO:0061047
Parent terms: is a positive regulation of multicellular organismal process; is a regulation of branching involved in lung morphogenesis; is a positive regulation of morphogenesis of an epithelium
Regulates: positively regulates epithelial tube branching involved in lung morphogenesis
